Organism: Xenopus tropicalis
Source: Gene Ontology annotations
Aspect: molecular function
Evidence codes: IBA biological aspect of ancestor

Genes annotated directly: enables, IBA (15):
kcnk1, kcnk10, kcnk12, kcnk15, kcnk16, kcnk18, kcnk2, kcnk3, kcnk4, kcnk5, kcnk6, kcnk7, kcnk9, LOC101731658, XB5727110

GO term: potassium ion leak channel activity
Enables the transport of a potassium ion across a membrane via a narrow pore channel that is open even in an unstimulated or 'resting' state.
Identifier: GO:0022841
Parent terms: is a potassium channel activity; is a leak channel activity
